Purpura Fulminans
Homo sapiens, DisGeNET, all sources

UMLS: C0085650
Class: Disease or Syndrome

Score 0.3 or more (1):
PROC

Score below 0.1, mostly text-mined (14):
PC, SLC25A10, F5, PROS1, F2, ADAM10, APC, DNAH5, PCBD1, PRH1, PRH2, PROCR, DNAI1, DNAAF3
